glycogen storage disease III
Xenopus laevis, Alliance of Genome Resources disease annotations

A glycogen storage disease that is characterized by an accumulation of abnormal glycogen with short outer chains and that has material basis in homozygous or compound heterozygous mutation in the AGL gene, which encodes the glycogen debrancher enzyme, on chromosome 1p21.

Identifier: DOID:2748
Synonyms: amylo-1,6-glucosidase deficiencies; Amylo 1,6 Glucosidase Deficiency; Cori's Disease; Cori Disease; Coris Disease; Debrancher deficiencies
Parent terms: is a autosomal recessive disease; is a glycogen storage disease
Evidence codes: IEA electronic annotation

Associated genes (2):
- agl.L (amylo-alpha-1,6-glucosidase and 4-alpha-glucanotransferase L homeolog): implicated via orthology, IEA based on AGL (Hsa)
- agl.S (amylo-alpha-1,6-glucosidase and 4-alpha-glucanotransferase S homeolog): implicated via orthology, IEA based on AGL (Hsa)
